# RNA helicase activity

Organism: Mus musculus
Source: Gene Ontology annotations
Aspect: molecular function
Evidence codes: IBA biological aspect of ancestor; IDA direct assay; IEA electronic annotation; IMP mutant phenotype; ISO sequence orthology; ISS sequence or structural similarity

Unwinding of an RNA helix, driven by ATP hydrolysis.

Genes annotated directly (5):
- Ddx21 (DExD box helicase 21): enables, IEA; ISS; IBA; ISO; 1 more
- Ddx25 (DEAD box helicase 25): enables, IDA PMID:10608860; IEA; IBA; ISO
- Dhx30 (DExH-box helicase 30): enables, IDA PMID:25219788; IEA; ISS; IBA; 1 more
- Helz2 (helicase with zinc finger 2, transcriptional coactivator): enables, ISS; ISO
- Mov10l1 (Mov10 like RISC complex RNA helicase 1): enables, IMP PMID:25762440

Genes annotated directly: enables, IEA; IBA (26):
D1Pas1, Ddx10, Ddx17, Ddx18, Ddx19a, Ddx20, Ddx24, Ddx27, Ddx28, Ddx31, Ddx39a, Ddx3y, Ddx4, Ddx43, Ddx46, Ddx47, Ddx50, Ddx51, Ddx52, Ddx55, Ddx56, Ddx59, Dhx8, Eif4a1, Eif4a2,
Skic2

Genes annotated directly: enables, IEA; ISS; IBA; ISO (9):
Ddx1, Ddx3x, Ddx5, Ddx54, Dhx36, Dhx9, Mtrex, Snrnp200, Upf1

Genes annotated directly: enables, IEA (18):
Aqr Ddx19b Ddx23 Ddx6 Dhx16 Dhx29 Dhx32 Dhx33 Dhx34 Dhx35 Dhx38 Dhx40 Dhx57 Fancm Helz Tdrd12 Tdrd9 Ythdc2

Genes annotated directly: enables, IEA; ISS; ISO (5):
Dhx15, Dhx58, Ifih1, Rigi, Supv3l1

Genes annotated directly: enables, IEA; IBA; ISO (8):
- G3bp1 (G3BP stress granule assembly factor 1)
- Eif4a3 (eukaryotic translation initiation factor 4A3)
- Ddx41 (DEAD box helicase 41)
- Ddx42 (DEAD box helicase 42)
- Ddx39b (DEAD box helicase 39b)
- Eif4a3l2 (eukaryotic translation initiation factor 4A3 like 2)
- Eif4a3l1 (eukaryotic translation initiation factor 4A3 like 1)
- Ddx49 (DEAD box helicase 49)

Further genes annotated to more specific terms (2):
Ighmbp2 Mov10

Identifier: GO:0003724
Synonyms: ATP-dependent RNA helicase activity
Parent terms: is a helicase activity; is a ATP-dependent activity, acting on RNA; is a catalytic activity, acting on RNA
Child terms with annotated genes: 5'-3' RNA helicase activity (4); 3'-5' RNA helicase activity (7)
